Organism: Homo sapiens
Source: Gene Ontology annotations
Aspect: biological process
Evidence codes: IDA direct assay; IEA electronic annotation; ISS sequence or structural similarity

Genes annotated directly (4):
- MBD1 (methyl-CpG binding domain protein 1): involved in, IEA
- NOG (noggin): involved in, ISS; IEA; ISS PMID:10780858
- HES5 (hes family bHLH transcription factor 5): involved in, ISS; IEA
- F2 (coagulation factor II, thrombin): involved in, IDA PMID:1691280

Further genes annotated to more specific terms (5):
TREM2, MIR181B1, MIR181C, NR1D1, LDLR

GO term: negative regulation of astrocyte differentiation
Any process that stops, prevents, or reduces the frequency, rate or extent of astrocyte differentiation.
Identifier: GO:0048712
Synonyms: down regulation of astrocyte differentiation; down-regulation of astrocyte differentiation; downregulation of astrocyte differentiation
Parent terms: is a negative regulation of glial cell differentiation; is a regulation of astrocyte differentiation
Regulates: negatively regulates astrocyte differentiation
Child terms with annotated genes: negative regulation of astrocyte activation (5)
